isoleucine-tRNA ligase activity
Arabidopsis thaliana, Gene Ontology annotations

Catalysis of the reaction: L-isoleucine + ATP + tRNA(Ile) = L-isoleucyl-tRNA(Ile) + AMP + diphosphate + 2 H+.

Identifier: GO:0004822
Synonyms: isoleucyl-tRNA synthetase activity
Parent terms: is a aminoacyl-tRNA ligase activity
Aspect: molecular function
Evidence codes: IBA biological aspect of ancestor; IEA electronic annotation

Genes annotated directly (3):
- AT3G23145 (ATP binding / aminoacyl-tRNA ligase/ nucleotide binding protein): enables, IEA
- AT4G10320 (tRNA synthetase class I (I, L, M and V) family protein): enables, IEA; IBA
- OVA2 (tRNA synthetase class I (I, L, M and V) family protein): enables, IEA; IBA
